Organism: Bos taurus
Source: Gene Ontology annotations
Aspect: molecular function
Evidence codes: IEA electronic annotation

Genes annotated directly (2):
- ALDH2: enables, IEA
- ALDH5A1: enables, IEA

GO term: succinate-semialdehyde dehydrogenase (NAD+) activity
Catalysis of the reaction: succinate semialdehyde + NAD+ + H2O = succinate + NADH + H+.
Identifier: GO:0004777
Parent terms: is a aldehyde dehydrogenase (NAD+) activity; is a succinate-semialdehyde dehydrogenase [NAD(P)+] activity
